Organism: Homo sapiens
Source: Probes & Drugs

Targets (5):
- ALDH1A1 (aldehyde dehydrogenase 1 family member A1): biochemical pActivity 4.65
- DNAB: biochemical pActivity 4.79
- LMNA (lamin A/C): biochemical pActivity 6.15
- RAD51 (RAD51 recombinase): biochemical pActivity 5.06
- RORC (RAR related orphan receptor C): biochemical pActivity 4.53

Compound: PD095874
